GO term: wybutosine biosynthetic process
Species: Sus scrofa
Database: Gene Ontology annotations
Description: The chemical reactions and pathways resulting in the formation of wybutosine, 3H-imidazo[1,2-alpha]purine-7-butanoic acid, 4,9-dihydro- alpha-[(methoxycarbonyl)amino]- 4,6-dimethyl-9-oxo- 3-beta-D-ribofuranosyl methyl ester, a modified nucleoside found in some tRNA molecules.
Identifier: GO:0031591
Synonyms: yW biosynthesis; yW biosynthetic process
Parent terms: is a tRNA modification; is a glycosyl compound biosynthetic process
Aspect: biological process
Evidence codes: IBA biological aspect of ancestor; IEA electronic annotation

Genes annotated directly (3):
- CALN1 (calneuron 1): involved in, IBA
- TYW3 (tRNA-yW synthesizing protein 3 homolog): involved in, IBA
- TYW5 (tRNA-yW synthesizing protein 5): involved in, IBA; IEA
